Cholestasis in newborn
Homo sapiens, DisGeNET, all sources

UMLS: C1112213
Class: Disease or Syndrome

Score below 0.1, mostly text-mined (19):
HNF1B SERPINA1 GGTLC1 LOC102724197 AFP ANPEP ARG1 CYP27A1 GGT1 FOXA2 NR1H4 HSD3B7 LCS1 IL33 MIR29C GGTLC5P GGTLC3 GGT2P GGTLC4P
